Organism: Rattus norvegicus
Source: miEAA, MirGeneDB node locus precursor

microRNAs (2):
rno-mir-3065, rno-mir-490

microRNA set: Amniota
